GO0015379 potassium:chloride symporter activity
Rattus norvegicus, miEAA, miRWalk GO mature

microRNAs (1):
rno-miR-92a-3p
